Organism: Sus scrofa
Source: Gene Ontology annotations
Aspect: biological process
Evidence codes: IEA electronic annotation

Genes annotated directly (2):
- TPPP (tubulin polymerization promoting protein): involved in, IEA
- BEX4 (brain expressed X-linked 4): involved in, IEA

GO term: negative regulation of tubulin deacetylation
Any process that stops, prevents or reduces the frequency, rate or extent of tubulin deacetylation.
Identifier: GO:1904428
Synonyms: down regulation of tubulin deacetylation; down-regulation of tubulin deacetylation; downregulation of tubulin deacetylation
Parent terms: is a negative regulation of protein modification process; is a regulation of tubulin deacetylation
Regulates: negatively regulates tubulin deacetylation
